Organism: Homo sapiens
Source: KEA3, PhosphoSitePlus 2021 library
Content: substrates from PhosphoSitePlus

Substrates (5):
- IRS1 (insulin receptor substrate 1)
- STAT5B (signal transducer and activator of transcription 5B)
- MYC (MYC proto-oncogene, bHLH transcription factor)
- BAD (BCL2 associated agonist of cell death)
- PSMD2 (proteasome 26S subunit ubiquitin receptor, non-ATPase 2)

Kinase: PIM3 (Pim-3 proto-oncogene, serine/threonine kinase)
